Organism: Homo sapiens
Source: KEA3, PhosphoSitePlus 2021 library
Content: substrates from PhosphoSitePlus

Substrates (9):
- CTH (cystathionine gamma-lyase)
- EGFR (epidermal growth factor receptor)
- ERBB2 (erb-b2 receptor tyrosine kinase 2)
- LASP1 (LIM and SH3 protein 1)
- MET (MET proto-oncogene, receptor tyrosine kinase)
- NOS3 (nitric oxide synthase 3)
- PDGFRB (platelet derived growth factor receptor beta)
- PTPN6 (protein tyrosine phosphatase non-receptor type 6)
- PTS (6-pyruvoyltetrahydropterin synthase)

Kinase: PRKG2 (protein kinase cGMP-dependent 2)
